phosphatidylinositol-3,4,5-trisphosphate 3-phosphatase activity
Candida albicans SC5314, Gene Ontology annotations

Catalysis of the reaction: phosphatidylinositol-3,4,5-trisphosphate + H2O = phosphatidylinositol-4,5-bisphosphate + phosphate.

Identifier: GO:0016314
Synonyms: PI(3)P 3-phosphatase activity; PI(3,4,5)P3 3-phosphatase activity; PtdIns(3,4,5)P3 3-phosphatase activity
Parent terms: is a phosphatidylinositol trisphosphate phosphatase activity
Aspect: molecular function
Evidence codes: IBA biological aspect of ancestor; IEA electronic annotation

Genes annotated directly (1):
- TEP1 (putative phosphatidylinositol-3,4,5-trisphosphate 3-phosphatase): enables, IEA; IBA
